BIOCARTA_AGPCR_PATHWAY
Homo sapiens, MSigDB C2, Enrichment Map gene sets

Genes (7):
- GNAS (GNAS complex locus)
- GRK4 (G protein-coupled receptor kinase 4)
- PRKACG (protein kinase cAMP-activated catalytic subunit gamma)
- PRKAR1A (protein kinase cAMP-dependent type I regulatory subunit alpha)
- PRKAR1B (protein kinase cAMP-dependent type I regulatory subunit beta)
- PRKCA (protein kinase C alpha)
- PRKCB (protein kinase C beta)
